juvenile myoclonic epilepsy
Danio rerio, Alliance of Genome Resources disease annotations

A adolescence-adult electroclinical syndrome that is characterized by brief, involuntary twitching of a muscle or a group of muscles (myoclonus) early in the morning with onset between 12 and 18 years.

Identifier: DOID:4890
Synonyms: Adolescent Myoclonic Epilepsies; Adolescent Myoclonic Epilepsy; EJM; impulsive petit mal; Impulsive Petit Mal Epilepsy; Janz Impulsive Petit Mal
Parent terms: is a adolescence-adult electroclinical syndrome; is a Myoclonic Epilepsies
Evidence codes: IEA electronic annotation

Associated genes (7):
- brd2a (bromodomain containing 2a): implicated via orthology, IEA based on BRD2 (Hsa)
- brd2b (bromodomain containing 2b): implicated via orthology, IEA based on BRD2 (Hsa)
- clcn2a (chloride voltage-gated channel 2a): implicated via orthology, IEA based on CLCN2 (Hsa)
- clcn2b (chloride voltage-gated channel 2b): implicated via orthology, IEA based on CLCN2 (Hsa)
- clcn2c (chloride voltage-gated channel 2c): implicated via orthology, IEA based on CLCN2 (Hsa)
- efhc1 (EF-hand domain containing 1): implicated via orthology, IEA based on Efhc1 (Mmu); IEA based on EFHC1 (Hsa)
- prkd1 (protein kinase D1): implicated via orthology, IEA based on Prkd1 (Mmu)
